Phenotype: delayed emergence of vibrissae
Species: Mus musculus
Database: Mouse Genome Informatics, Mammalian Phenotype annotations of single-gene genotypes
Description: eruption of the vibrissae from the skin later than expected
Identifier: MP:0008218
Synonyms: delayed emergence of sinus hairs
Parent terms: is a abnormal vibrissa morphology; is a abnormal skin adnexa development

Genes whose perturbation gives this phenotype (2):
- iec: iec/iec
- Prss8 (serine protease 8 (prostasin)): Prss8<em1Bug>/Prss8<em1Bug> PMID:26719335
